WAY-629545
Homo sapiens, Probes & Drugs

Targets (9):
- MEN1 (menin 1): biochemical pActivity 4.7
- F2 (coagulation factor II, thrombin): biochemical pActivity 4.37
- FBXO3 (F-box protein 3): biochemical pActivity 4.7
- GAA (alpha glucosidase): biochemical pActivity 4.45
- PSMD14 (proteasome 26S subunit, non-ATPase 14): biochemical pActivity 4.63
- MAPT (microtubule associated protein tau): biochemical pActivity 4.47
- KMT2A (lysine methyltransferase 2A): biochemical pActivity 4.7
- RAB9A (RAB9A, member RAS oncogene family): biochemical pActivity 5.35
- SMN1 (survival of motor neuron 1, telomeric): biochemical pActivity 4.45
